# Colon SW-620 BTO:0000675 SW620 CRC65

Organism: Homo sapiens
Source: Enrichr library ProteomicsDB 2020
Set type: proteins with high abundance in a cell line or tissue by mass spectrometry
Resource: https://www.proteomicsdb.org/

Genes (240):
ABCD1, ABCD4, ACADVL, ACAT1, ACBD7, ACD, AEBP2, AGPAT2, AHDC1, AJUBA, ALAS1, ALKBH3, ANLN, ANXA11, ANXA3, ARG2, ARHGAP23, ARHGAP32, ARHGAP39, ARHGEF35, ARL2BP, BIN1, C1orf116, C1orf198, CA9,
CAB39L, CASP2, CASZ1, CBFA2T2, CBFB, CCDC90B, CCT3, CCT5, CCT6A, CDK17, CDK6, CHCHD10, CHCHD2, CHPT1, CLIC3, CMC2, COBL, COX19, CTNNBIP1, CUEDC2, CYB5B, CYCS, DAB2IP, DCBLD2, DDX31,
DHPS, DHX38, DLG3, DNAJC12, DNM1, EEPD1, EFNB2, ENO2, ENO3, EPC1, EPHA2, EPS8L3, ESYT2, EVI5, FAAH, FAAP100, FBXO11, FBXW9, FCER1G, FIG4, FMN1, GAP43, GCHFR, GLRX3, GNG4,
GPS2, GSS, GZF1, HDAC4, HDAC8, HEXA, HLCS, HPRT1, HSPA12A, ID1, IFT140, IFT46, IFT74, IFT81, IGFBP4, IGFBP6, IRF2BP2, ITFG2, ITGB8, JADE3, JAG1, KARS1, L1CAM, LARP6, LASP1,
LATS1, LCMT1, LDHA, LIAS, LPIN3, LYST, MACC1, MACO1, MACROD1, MAF1, MANSC1, MED13, MED25, MMACHC, MT-CO3, MTCL2, MTRF1L, MTRR, MYO15B, MZT1, NAXD, NCOA6, NDEL1, NFATC3, NRP2,
NSUN6, NUTF2, OBSL1, OTUD5, OXR1, P4HA1, PA2G4, PAAF1, PALD1, PANK1, PBX2, PCBD1, PCMT1, PDLIM4, PEX5, PEX6, PGK1, PHF21A, PHLDA1, PHLDB1, PIR, PLA2G15, PLCD3, PLP2, PLXNA2,
POLI, PPFIBP1, PRKAR1B, PRMT7, PSPH, PTMS, PTRHD1, PTS, RAB20, RAD51AP1, RANBP10, RASAL1, RASSF7, RBP1, REPIN1, REST, RGL2, RIN1, RNF146, ROBO1, RPAP2, RSBN1L, RUNX1, S100A4, SCAND1,
SF3B5, SHKBP1, SHMT2, SIX5, SLC12A7, SLC16A3, SLC1A5, SLC2A1, SLC5A3, SMAD1, SMPD2, SMYD2, SMYD3, ST7, STARD13, STEAP1, STIP1, STMN1, STMN2, STON2, STRA6, SYT1, TANC1, TARBP1, TBX3,
TCP1, TEAD1, THAP11, TLE3, TM7SF3, TMEM128, TMEM161B, TMEM223, TNS3, TP53, TPCN1, TPI1, TRERF1, TRIM44, TSEN54, TTC12, TTC21B, TXNDC17, TYSND1, TYW1, UBE2J2, UPF3A, USP40, VMA21, WASF1,
WASH6P, WDR54, WDTC1, WFS1, WNK2, WWP2, XPA, YAP1, YWHAE, YY1AP1, ZBTB2, ZNF503, ZNF703, ZNF770, ZNF773
